Factor: MXI1 (MAX interactor 1, dimerization protein)
Organism: Homo sapiens
Source: GTRD 20.06 (part 3 of 4)
Method: at least one ChIP-seq meta-cluster of the factor in the promoter, -1000 to +100 bp from the transcription start site

Bound genes, continued:
KANSL2, KANSL3, KANTR, KARS1, KAT14, KAT2A, KAT2B, KAT5, KAT6A, KAT6B, KAT7, KAT8, KATNA1, KATNAL1, KATNAL2, KATNB1, KATNBL1, KATNIP, KAZALD1, KAZN, KBTBD11-OT1, KBTBD3, KBTBD4, KBTBD6, KBTBD6-DT,
KBTBD8, KCMF1, KCNA4, KCNAB2, KCNB1, KCNC3, KCNC4, KCNC4-DT, KCND2, KCND3-AS1, KCNF1, KCNH1, KCNH2, KCNH4, KCNH5, KCNH6, KCNH7, KCNIP2, KCNIP2-AS1, KCNJ11, KCNK1, KCNK4, KCNK5, KCNK9, KCNMA1,
KCNMB4, KCNN3, KCNQ1, KCNQ2, KCNQ5, KCNT2, KCTD1, KCTD10, KCTD11, KCTD13, KCTD15, KCTD16, KCTD17, KCTD18, KCTD20, KCTD21, KCTD21-AS1, KCTD3, KCTD5, KCTD7, KCTD9, KDELR1, KDELR2, KDM1A, KDM1B,
KDM2A, KDM2B, KDM4A, KDM4B, KDM4C, KDM4D, KDM5B, KDM5C, KDM6B, KDM7A, KDM7A-DT, KDM8, KDSR, KDSR-DT, KEAP1, KGD4, KHDC4, KHDRBS1, KHK, KIAA0040, KIAA0232, KIAA0319, KIAA0513, KIAA0586, KIAA0753,
KIAA0825, KIAA1143, KIAA1191, KIAA1328, KIAA1549, KIAA1586, KIAA1671, KIAA1958, KIAA2013, KICS2, KIF11, KIF14, KIF15, KIF16B, KIF17, KIF18A, KIF18B, KIF1B, KIF1C, KIF20A, KIF20B, KIF21A, KIF21B, KIF22, KIF23,
KIF23-AS1, KIF26A, KIF26B, KIF27, KIF2A, KIF2C, KIF3A, KIF3B, KIF4A, KIF5C, KIF6, KIF9, KIFAP3, KIFBP, KIFC1, KIFC2, KIFC3, KIN, KLC1, KLC2, KLC4, KLF10, KLF11, KLF13, KLF15,
KLF16, KLF2, KLF2-DT, KLF3, KLF4, KLF5, KLF6, KLHDC10, KLHDC2, KLHDC3, KLHDC4, KLHDC8B, KLHDC9, KLHL11, KLHL12, KLHL17, KLHL18, KLHL2, KLHL20, KLHL21, KLHL22, KLHL24, KLHL28, KLHL35, KLHL7,
KLHL8, KLRG1, KMT2A, KMT2B, KMT2C, KMT2E, KMT5A, KMT5B, KMT5C, KNCN, KNL1, KNOP1, KNSTRN, KNTC1, KPNA1, KPNA2, KPNA3, KPNA4, KPNA5, KPNA7, KPNB1, KPNB1-DT, KPTN, KRABD2, KRABD3,
KRABD4, KRAS, KREMEN2, KRI1, KRIT1, KRR1, KRT17, KRT18, KRT8, KRTCAP2, KSR1, KSR2, KTI12, KTN1, KTN1-AS1, KXD1, KYAT1, KYNU, L3HYPDH, L3MBTL1, L3MBTL2, L3MBTL3, LACTB2-AS1, LAMA3, LAMA5,
LAMB1, LAMC1, LAMP1, LAMTOR2, LAMTOR3, LAMTOR5, LAMTOR5-AS1, LANCL2, LAP3, LARGE1, LARGE1-AS1, LARP1, LARP1B, LARP4, LARP4B, LARP7, LARS1, LARS2, LAS1L, LBH, LBHD1, LBR, LBX2, LCA5L, LCMT1,
LCMT1-AS1, LCMT2, LCOR, LCORL, LDAH, LDB1, LDB2, LDHA, LDHB, LDLR, LDOC1, LEF1, LEF1-AS1, LEKR1, LEMD2, LEMD3, LENG1, LENG8, LENG8-AS1, LEPROTL1, LETM1, LETM2, LETMD1, LFNG, LGALS3,
LGALS3BP, LGALS8, LGMN, LGR4, LGR5, LHFPL4, LHPP, LHX2, LHX6, LIAS, LIAT1, LIG1, LIG3, LIG4, LIMA1, LIMD1, LIMK1, LIMS1, LIN28B, LIN28B-AS1, LIN37, LIN54, LIN9, LINC-PINT, LINC00240,
LINC00327, LINC00339, LINC00471, LINC00473, LINC00570, LINC00592, LINC00629, LINC00662, LINC00665, LINC00667, LINC00680, LINC00706, LINC00881, LINC00886, LINC00896, LINC00921, LINC00933, LINC00957, LINC00958, LINC01003, LINC01010, LINC01011, LINC01012, LINC01029, LINC01115,
LINC01124, LINC01126, LINC01128, LINC01132, LINC01134, LINC01140, LINC01144, LINC01169, LINC01194, LINC01224, LINC01258, LINC01260, LINC01270, LINC01275, LINC01278, LINC01396, LINC01399, LINC01409, LINC01431, LINC01484, LINC01513, LINC01547, LINC01569, LINC01572, LINC01600,
LINC01607, LINC01635, LINC01664, LINC01694, LINC01703, LINC01730, LINC01770, LINC01778, LINC01844, LINC01962, LINC01970, LINC01972, LINC01973, LINC02002, LINC02018, LINC02026, LINC02028, LINC02029, LINC02166, LINC02202, LINC02226, LINC02251, LINC02288, LINC02321, LINC02328,
LINC02338, LINC02356, LINC02453, LINC02482, LINC02525, LINC02577, LINC02610, LINC02614, LINC02633, LINC02652, LINC02709, LINC02739, LINC02762, LINC02763, LINC02774, LINC02777, LINC02831, LINC02846, LINC02870, LINC02901, LINC02980, LINC02985, LINC02987, LINC03009, LINC03011,
LINC03014, LINC03015, LINC03100, LINC03143, LINC03146, LINGO1, LINS1, LIPA, LIPE, LIPG, LIPT1, LIPT2, LIPT2-AS1, LITATS1, LIX1L, LIX1L-AS1, LL0XNC01-250H12.3, LLGL1, LLGL2, LLPH, LLPH-DT, LMAN1, LMAN1L, LMAN2, LMAN2L,
LMBR1, LMBR1L, LMBRD1, LMBRD2, LMF1, LMF2, LMLN, LMNA, LMNB1, LMNB1-DT, LMNB2, LMNTD1, LMNTD2, LMO4, LMO7, LMTK1, LMTK2, LMTK3, LNC-LBCS, LNP1, LNPEP, LNPK, LOC100130612, LOC100132659, LOC100287808,
LOC100288637, LOC100289230, LOC100422399, LOC100505942, LOC100506235, LOC100507053, LOC100507250, LOC100652758, LOC100996437, LOC100996660, LOC101926907, LOC101927259, LOC101927572, LOC101927609, LOC101927687, LOC101927793, LOC101928450, LOC101929372, LOC101929408, LOC101929538, LOC101929609, LOC101929657, LOC102723305, LOC102723324, LOC102723834,
LOC102724159, LOC105369167, LOC105369728, LOC105370103, LOC105370532, LOC105371062, LOC105371083, LOC105371129, LOC105371430, LOC105371597, LOC105372253, LOC105372295, LOC105372430, LOC105372480, LOC105372705, LOC105373496, LOC105373974, LOC105374524, LOC105374655, LOC105376060, LOC105377134, LOC105378482, LOC105379109, LOC105379327, LOC107984643,
LOC107984948, LOC107985532, LOC107986277, LOC122526780, LOC124900275, LOC124900339, LOC124900372, LOC124900375, LOC124900414, LOC124900430, LOC124901355, LOC124901405, LOC124901582, LOC124902108, LOC124902280, LOC124902453, LOC124902629, LOC124902769, LOC124903031, LOC124903629, LOC124903667, LOC124903852, LOC124904039, LOC124904048, LOC124904154,
LOC124904546, LOC124904686, LOC124904695, LOC124904795, LOC124904890, LOC124904917, LOC124905134, LOC124907725, LOC124909376, LOC127814295, LOC283683, LOC388282, LOC400622, LOC645967, LOH12CR2, LONP1, LONP2, LONRF1, LONRF3, LOX, LPAR2, LPCAT1, LPCAT3, LPCAT4, LPIN1,
LPIN2, LPP-AS2, LRATD2, LRBA, LRCH3, LRCH4, LRFN2, LRFN3, LRFN4, LRGUK, LRIF1, LRIG2, LRIG2-DT, LRIG3, LRIG3-DT, LRP1, LRP10, LRP12, LRP1B, LRP2BP, LRP3, LRP6, LRP8, LRPAP1, LRPPRC,
LRR1, LRRC14, LRRC23, LRRC24, LRRC27, LRRC28, LRRC3-DT, LRRC37A3, LRRC37A5P, LRRC37B, LRRC3B, LRRC4, LRRC40, LRRC41, LRRC42, LRRC43, LRRC45, LRRC46, LRRC47, LRRC49, LRRC51, LRRC56, LRRC57, LRRC59, LRRC71,
LRRC74B, LRRC8A, LRRC8B, LRRC8D, LRRC9, LRRFIP1, LRRFIP2, LRRIQ1, LRRIQ3, LRRK1, LRSAM1, LRWD1, LSG1, LSM1, LSM10, LSM11, LSM12, LSM14B, LSM2, LSM4, LSM5, LSM7, LSM8, LSS, LTAP1,
LTB4R, LTBP3, LTBP4, LTBR, LTK, LTN1, LTO1, LTV1, LUC7L2, LUC7L3, LUCAT1, LURAP1L, LURAP1L-AS1, LUZP1, LY6S-AS1, LYAR, LYL1, LYN, LYNX1, LYPD1, LYPD5, LYPLA1, LYPLA2, LYPLAL1, LYPLAL1-DT,
LYRM1, LYRM2, LYRM4, LYRM7, LYSMD1, LYSMD4, LYST, LZIC, LZTFL1, LZTR1, LZTS2, LZTS3, M6PR, MACF1, MACO1, MACROD1, MACROD2, MAD1L1, MAD2L1, MAD2L1BP, MAD2L2, MADCAM1, MADD, MAEA, MAEL,
MAF1, MAFA, MAFF, MAFG, MAFK, MAGED2, MAGEL2, MAGOH, MAGOH-DT, MAGOHB, MAGT1, MAIP1, MAK, MAK16, MALAT1, MALSU1, MALT1, MAML1, MAML3, MAMLD1, MAN1A2, MAN1B1, MAN1B1-DT, MAN2A1, MAN2A2,
MAN2B2, MAN2C1, MANBAL, MANEA-DT, MANEAL, MANF, MAP1A, MAP1B, MAP1LC3B, MAP2, MAP2K1, MAP2K2, MAP2K4, MAP2K4P1, MAP2K5, MAP2K5-DT, MAP2K7, MAP3K1, MAP3K10, MAP3K11, MAP3K12, MAP3K13, MAP3K14, MAP3K20, MAP3K21,
MAP3K4-AS1, MAP3K5, MAP3K7, MAP3K8, MAP4, MAP4K1, MAP4K2, MAP4K3, MAP4K4, MAP4K5, MAP7, MAPDA, MAPK1, MAPK10, MAPK11, MAPK12, MAPK15, MAPK6, MAPK6-DT, MAPK7, MAPK8, MAPK8IP2, MAPK8IP3, MAPK9, MAPK9-DT,
MAPKAPK3, MAPKAPK5, MAPKAPK5-AS1, MAPRE1, MAPRE2, MAPRE3, MAPT, MAPT-IT1, MARCHF10, MARCHF2, MARCHF5, MARCHF6, MARCHF6-DT, MARCHF7, MARCHF8, MARCHF9, MARCKSL1, MARF1, MARK3, MARK4, MARS1, MARS2, MARVELD1, MARVELD2, MASP1,
MAST1, MAST2, MASTL, MAT2A, MAT2B, MATCAP1, MATN1-AS1, MATR3, MAU2, MAVS, MAX, MAZ, MBD2, MBD3, MBD3L1, MBD4, MBD6, MBIP, MBL1P, MBLAC2, MBNL1, MBNL1-AS1, MBNL2, MBNL3, MBOAT2,
MBOAT7, MBP, MBTD1, MBTPS1, MBTPS2, MCAT, MCC, MCCC1, MCCC2, MCEE, MCF2L, MCFD2, MCL1, MCM10, MCM2, MCM3, MCM3AP, MCM3AP-AS1, MCM4, MCM5, MCM6, MCM7, MCM8, MCM8-AS1, MCM9,
MCMBP, MCOLN1, MCPH1, MCPH1-DT, MCRIP1, MCRIP2, MCRS1, MCTS1, MCTS2, MCU, MCUR1, MDC1, MDFIC, MDH1, MDH1B, MDH2, MDM2, MDM4, MDN1, MDP1, ME1, ME2, MEA1, MEAF6, MEAK7,
MECOM, MECR, MED1, MED10, MED12, MED13, MED14, MED15, MED15P9, MED16, MED17, MED18, MED19, MED20, MED22, MED23, MED24, MED25, MED26, MED27, MED28, MED28-DT, MED29, MED31, MED4,
MED6, MED8, MED9, MEF2C, MEF2C-AS1, MEF2D, MEGF6, MEGF8, MEGF9, MEIS1, MEIS3, MELK, MELTF, MELTF-AS1, MEMO1, MEN1, MEPCE, MERTK, MESD, MEST, MET, METAP1D, METAP2, Metazoa_SRP, METRNL,
METTL1, METTL13, METTL15, METTL16, METTL17, METTL21A, METTL23, METTL25, METTL25B, METTL26, METTL27, METTL2A, METTL2B, METTL3, METTL4, METTL5, METTL6, METTL8, MEX3A, MEX3B, MEX3C, MEX3D, MFAP1, MFAP3, MFF,
MFF-DT, MFN1, MFN2, MFSD1, MFSD11, MFSD12, MFSD8, MGA, MGAT1, MGAT2, MGAT3, MGAT4B, MGLL, MGME1, MGRN1, MGST3, MHENCR, MIA2, MIA2-AS1, MIA3, MIATNB, MIB1, MIB2, MICA-AS1, MICAL1,
MICAL2, MICAL3, MICALL2, MICB, MICOS10, MICOS10-DT, MICOS13, MICU2, MID1, MID1IP1, MIDEAS, MIDN, MIEF1, MIEF2, MIEN1, MIER1, MIER2, MIER3, MIF, MIF4GD, MIF4GD-DT, MIGA1, MIGA2, MIIP, MILIP,
MIMS1, MINCR, MINDY1, MINDY2, MINDY2-DT, MINDY4, MINK1, MIOS, MIPEP, MIPEPP3, MIR100HG, MIR1250, MIR1293, MIR1302-3, MIR130AHG, MIR132, MIR142HG, MIR153-1, MIR1538, MIR17HG, MIR191, MIR1915, MIR1915HG, MIR193A, MIR193B,
MIR193BHG, MIR210, MIR210HG, MIR2113HG, MIR212, MIR22HG, MIR301B, MIR3143, MIR3163, MIR3178, MIR3180-4, MIR3180-5, MIR3188, MIR3190, MIR320A, MIR3621, MIR3649, MIR3659HG, MIR3667HG, MIR3678, MIR3681HG, MIR378A, MIR378D2HG, MIR3912, MIR3913-1,
MIR3936HG, MIR3939, MIR4258, MIR4259, MIR4428, MIR4441, MIR4449, MIR4453HG, MIR4458HG, MIR4466, MIR4470, MIR4479, MIR4482, MIR4500HG, MIR4512, MIR4515, MIR4519, MIR4521, MIR4664, MIR4665, MIR4669, MIR4672, MIR4674, MIR4690, MIR4710,
MIR4727, MIR4733, MIR4754, MIR4757, MIR4783, MIR5087, MIR5091, MIR5197, MIR548AL, MIR548AU, MIR548AW, MIR548H4, MIR5695, MIR616, MIR6790, MIR6833, MIR6853, MIR6892, MIR7-3, MIR7-3HG, MIR7155, MIR760, MIR762HG, MIR7976, MIR9-3HG,
MIR933, MIRLET7I, MIRLET7IHG, MIS12, MIS18A, MIS18BP1, MISFA, MISO1, MITD1, MITF, MIX23, MKI67, MKLN1, MKLN1-AS, MKNK1, MKNK2, MKRN1, MKRN2, MKRN3, MKS1, MKX, MLEC, MLF1, MLF1-DT, MLF2,
MLH3, MLKL, MLLT1, MLLT10, MLLT3, MLLT6, MLST8, MLX, MLXIP, MLXIPL, MLYCD, MMAB, MMACHC, MMP15, MMP2, MMS22L, MMUT, MN1, MND1, MNS1, MNT, MOB1A, MOB3A, MOB3B, MOCOS,
MOCS2, MOCS2-DT, MOCS3, MOK, MON1A, MON2, MORC2, MORC3, MORF4L1, MORF4L2, MORN1, MORN2, MORN3, MORN4, MORN5, MOSPD2, MOSPD3, MOV10L1, MPC1, MPC2, MPDU1, MPDU1-AS1, MPDZ, MPG, MPHOSPH10,
MPHOSPH6, MPHOSPH9, MPI, MPND, MPPE1, MPRIP, MPV17, MPV17L2, MRAS, MRC2, MRE11, MRFAP1, MRFAP1L2, MRGBP, MRI1, MRM1, MRM2, MRM3, MRNIP, MRNIP-DT, MROH1, MROH6, MROH8, MRPL1, MRPL10,
MRPL11, MRPL12, MRPL14, MRPL15, MRPL16, MRPL17, MRPL18, MRPL19, MRPL2, MRPL20, MRPL20-AS1, MRPL21, MRPL24, MRPL27, MRPL28, MRPL3, MRPL32, MRPL33, MRPL34, MRPL35, MRPL36, MRPL37, MRPL38, MRPL39, MRPL4,
MRPL40, MRPL41, MRPL42, MRPL43, MRPL44, MRPL45, MRPL46, MRPL47, MRPL49, MRPL51, MRPL52, MRPL53, MRPL54, MRPL55, MRPL57, MRPL58, MRPL9, MRPS10, MRPS11, MRPS12, MRPS14, MRPS15, MRPS16, MRPS17, MRPS18A,
MRPS18B, MRPS18C, MRPS2, MRPS21, MRPS23, MRPS24, MRPS25, MRPS26, MRPS27, MRPS28, MRPS30, MRPS30-DT, MRPS31, MRPS31P5, MRPS33, MRPS34, MRPS35, MRPS5, MRPS6, MRPS7, MRPS9, MRRF, MRS2, MRTFA, MRTO4,
MSH2, MSH3, MSH5, MSH5-SAPCD1, MSH6, MSI2, MSL1, MSL2, MSL3, MSMO1, MSN, MST1, MSTO1, MT2A, MTA2, MTAP, MTARC2, MTATP8P2, MTCH1, MTCH2, MTCL1, MTCL2, MTCL3, MTCP1, MTERF2,
MTERF3, MTERF4, MTF1, MTF2, MTFMT, MTFP1, MTFR1, MTFR1L, MTFR2, MTG1, MTG2, MTHFD1, MTHFD1L, MTHFD2, MTHFD2L, MTHFR, MTHFSD, MTIF2, MTIF3, MTLN, MTMR14, MTMR2, MTMR4, MTMR9, MTNAP1,
MTO1, MTOR, MTPAP, MTPN, MTR, MTRES1, MTREX, MTRF1, MTRF1L, MTRFR, MTRR, MTUS1, MTUS2, MTX1, MTX2, MTX3, MUC12, MUC3A, MUC6, MUL1, MUS81, MUTYH, MVB12A, MVD, MVK,
MVP, MXD1, MXD3, MXD4, MXI1, MXRA7, MYADM, MYBBP1A, MYBL1, MYBL2, MYCBP, MYCBP2, MYCBP2-AS1, MYD88, MYDGF, MYEOV, MYG1, MYH10, MYH9, MYH9-DT, MYL12-AS1, MYL12A, MYL12B, MYL5, MYL6,
MYL6B, MYNN, MYO10, MYO18A, MYO19, MYO1B, MYO1C, MYO1G, MYO6, MYO9A, MYO9B, MYOM1, MYPOP, MZF1, MZT1, MZT2A, MZT2B, N4BP1, N4BP3, NAA10, NAA15, NAA16, NAA20, NAA25, NAA30,
NAA35, NAA38, NAA40, NAA50, NAA60, NAA80, NAAA, NAB2, NABP1, NABP2, NACA, NACAD, NACC1, NACC2, NADK, NADK2, NAE1, NAF1, NAGK, NAGLU, NAGPA, NAGPA-AS1, NAIF1, NALF2, NALT1,
NAMPT, NAMPT-AS1, NANOS1, NANP, NANS, NAP1L1, NAP1L4, NAPA, NAPB, NAPG, NARF, NARF-AS2, NARS1, NARS2, NASP, NAT10, NAT14, NAT16, NAT9, NAV2, NAXE, NBAS, NBEA, NBEAL2, NBN,
NBPF1, NBPF11, NBPF12, NBPF15, NBPF25P, NBPF26, NBR1, NBR2, NCAM1-AS2, NCAPD2, NCAPD3, NCAPG, NCAPG2, NCAPH, NCAPH2, NCBP1, NCBP2, NCBP2AS2, NCBP2L, NCBP3, NCDN, NCK1, NCK1-DT, NCKAP5-AS2, NCKAP5L,
NCKIPSD, NCLN, NCOA3, NCOA4, NCOA5, NCOA6, NCOA7, NCOR2, NCR3LG1, NCS1, NCSTN, NDC80, NDE1, NDEL1, NDNF, NDOR1, NDRG1, NDRG4, NDST1, NDST2, NDUFA10, NDUFA11, NDUFA12, NDUFA13, NDUFA2,
NDUFA3, NDUFA5, NDUFA6, NDUFA6-DT, NDUFA7, NDUFA8, NDUFA9, NDUFAB1, NDUFAF2, NDUFAF3, NDUFAF4, NDUFAF5, NDUFAF6, NDUFAF7, NDUFAF8, NDUFB10, NDUFB2, NDUFB2-AS1, NDUFB3, NDUFB5, NDUFB6, NDUFB7, NDUFB8, NDUFB9, NDUFC1,
NDUFC2, NDUFC2-KCTD14, NDUFS1, NDUFS2, NDUFS3, NDUFS5, NDUFS6, NDUFS7, NDUFS8, NDUFV1, NDUFV1-DT, NDUFV2, NDUFV2-AS1, NDUFV3, NEAT1, NECAB3, NECAP1, NECAP2, NECTIN1, NEDD1, NEDD4L, NEDD8, NEDD8-MDP1, NEFL, NEFM,
NEIL2, NEIL3, NEK1, NEK10, NEK11, NEK2, NEK2-DT, NEK4, NEK7, NEK8, NELFA, NELFB, NELFE, NELL2, NEMP1, NENF, NEPRO-AS1, NET1, NEU1, NEU3, NEUID, NEURL2, NEURL4, NF1, NF2,
NFAT5, NFATC1, NFATC2IP, NFATC3, NFE2, NFE2L1, NFE2L1-DT, NFE2L2, NFIA, NFIB, NFIC, NFIL3, NFIX, NFKB1, NFKB2, NFKBIA, NFKBID, NFKBIL1, NFRKB, NFS1, NFX1, NFXL1, NFYA, NFYB, NFYC,
NGLY1, NGRN, NHEJ1, NHLRC3, NHP2, NIBAN2, NIBAN3, NICOL1, NIFK, NIFK-AS1, NIM1K, NIP7, NIPA1, NIPAL3, NIPBL, NIPSNAP2, NIPSNAP3A, NISCH, NIT1, NIT2, NKAIN1, NKAIN2, NKAIN4, NKAPD1, NKAPP1,
NKD2, NKILA, NKIRAS1, NKIRAS2, NKPD1, NKRF, NKTR, NLE1, NLGN2, NLGN4X, NLGN4Y, NLK, NLN, NLRC5, NLRX1, NMD3, NME1, NME1-NME2, NME4, NME6, NME7, NMNAT1, NMRAL1, NMT1, NMT2,
NMU, NNT, NOA1, NOB1, NOC2L, NOC3L, NOC4L, NOCT, NOG, NOL10, NOL11, NOL12, NOL3, NOL4, NOL4L, NOL6, NOL7, NOL8, NOL9, NOLC1, NOM1, NOMO1, NOMO3, NOP10, NOP14,
NOP16, NOP2, NOP53, NOP56, NOP58, NOP9, NOPCHAP1, NORAD, NOSIP, NOTCH1, NOTCH2NLA, NOXA1, NOXO1, NPAS4, NPAT, NPC2, NPDC1, NPHP1, NPHP4, NPHS1, NPIPB2, NPL, NPLOC4, NPM1, NPM2,
NPM3, NPPB, NPPC, NPRL2, NPRL3, NPTN, NPTX1, NPTX2, NPW, NQO1, NQO1-DT, NQO2, NQO2-AS1, NR1D1, NR1D2, NR1H2, NR1H3, NR2C1, NR2C2, NR2C2AP, NR2F1, NR2F1-AS1, NR2F2, NR2F6, NR3C1,
NR4A1, NR4A2, NR4A3, NR6A1, NRARP, NRAS, NRAV, NRBF2, NRBP1, NRBP2, NRDC, NREP, NRF1, NRG1, NRG2, NRG4, NRL, NRM, NRP1, NRP2, NRSN2, NRSN2-AS1, NRXN1, NRXN2, NRXN3,
NSA2, NSD1, NSD2, NSD3, NSDHL, NSFL1C, NSG2, NSL1, NSMCE1, NSMCE1-DT, NSMCE2, NSMCE4A, NSMF, NSUN2, NSUN4, NSUN5, NSUN6, NT5C, NT5C3B, NT5DC3, NT5M, NTAN1, NTAQ1, NTHL1, NTMT1,
NTPCR, NTRK2, NTRK3, NTSR2, NUB1, NUBP1, NUBP2, NUBPL, NUCB1, NUCB2, NUCLEOLIN, NUDC, NUDCD1, NUDCD2, NUDCD3, NUDT1, NUDT11, NUDT15, NUDT16L1, NUDT18, NUDT2, NUDT21, NUDT3, NUDT4, NUDT5,
NUDT6, NUDT8, NUDT9, NUF2, NUFIP1, NUFIP2, NUMA1, NUMBL, NUP107, NUP133, NUP153, NUP155, NUP188, NUP205, NUP214, NUP35, NUP37, NUP42, NUP43, NUP50, NUP50-DT, NUP54, NUP58, NUP62, NUP62CL,
NUP85, NUP88, NUP93, NUP93-DT, NUP98, NUS1, NUSAP1, NUTF2, NUTM1, NUTM2A-AS1, NUTM2B-AS1, NVL, NWD2, NXF1, NXN, NXT1, NYAP1, OAF, OARD1, OAS1, OAT, OAZ1, OAZ3, OBI1, OBSCN-AS1,
OBSL1, OCA2, OCEL1, OCIAD1, ODAD1, ODAD2, ODAD3, ODAD4, ODC1, ODF2, ODR4, OFD1, OGA, OGDH, OGDHL, OGFOD1, OGFOD2, OGFOD3, OGFR, OGG1, OGT, OIP5, OIP5-AS1, OLA1, OLMALINC,
OMA1, ONECUT2, OPA1, OPA3, ORAI1, ORAI2, ORAI3, ORC1, ORC2, ORC3, ORC5, ORC6, ORMDL1, ORMDL2, ORMDL3, OS9, OSBP, OSBP2, OSBPL10, OSBPL1A, OSBPL3, OSBPL5, OSBPL6, OSBPL7, OSBPL8,
OSBPL9, OSCAR, OSCP1, OSER1, OSER1-DT, OSGEP, OSGEPL1, OSGEPL1-AS1, OSGIN1, OSGIN2, OST4, OSTC, OSTM1, OTUB1, OTUD1, OTUD4, OTUD5, OTUD6B, OTUD6B-AS1, OTUD7B, OTULIN, OTULIN-DT, OVCA2, OXA1L, OXA1L-DT,
OXCT1, OXLD1, OXNAD1, OXSM, P2RX4, P2RX6, P2RY6, P3H1, P3H2, P3H3, P3H4, P4HA1, P4HB, P4HTM, PA2G4, PAAF1, PABIR2, PABIR3, PABPC1, PABPC1L, PABPC4, PACRG, PACRGL, PACSIN1, PACSIN2,
PAF1, PAFAH1B1, PAFAH1B2, PAFAH2, PAGR1, PAICS, PAIP2, PAK1, PAK1IP1, PAK2, PAK3, PAK4, PALB2, PALD1, PALM, PALS2, PAM, PAM16, PAN2, PANK1, PANK1-AS1, PANK2, PANK4, PANO1, PANX1,
PAPOLA, PAPSS1, PAQR4, PAQR8, PARAIL, PARD6A, PARD6B, PARD6G-AS1, PARG, PARGP1, PARK7, PARL, PARN, PARP1, PARP10, PARP12, PARP16, PARP2, PARP3, PARP6, PARP8, PARPBP, PARS2, PARVB, PASD1,
PASK, PATL1, PATL1-DT, PATL2, PATZ1, PAX6, PAX9, PAXBP1, PAXBP1-AS1, PAXIP1, PAXIP1-DT, PBDC1, PBK, PBRM1, PBX1, PBX3, PBX4, PC, PCAT7, PCBD2, PCBP1, PCBP1-AS1, PCBP2, PCBP4, PCCA,
PCDH1, PCDH12, PCED1B, PCF11, PCGF1, PCGF2, PCGF3, PCGF3-AS1, PCGF5, PCGF6, PCID2, PCLAF, PCM1, PCMT1, PCMTD1, PCNA, PCNP, PCNT, PCNX3, PCNX4, PCNX4-DT, PCOLCE, PCOTH, PCSK1, PCSK1N,
PCSK4, PCSK6, PCSK7, PCSK9, PCTP, PCYOX1, PCYOX1L, PCYT1A, PCYT2, PDAP1, PDCD11, PDCD2, PDCD2L, PDCD4, PDCD6, PDCD6IP, PDCL3, PDE2A, PDE2A-AS1, PDE3A, PDE4A, PDE4C, PDE4DIP, PDE6D, PDE7A,
PDE8A, PDF, PDGFA, PDHA1, PDHB, PDHX, PDIA3, PDIA4, PDIA5, PDIA6, PDIK1L, PDK1, PDK2, PDK3, PDLIM5, PDP1, PDP2, PDPK1, PDPR, PDPR2P, PDRG1, PDS5A, PDS5B, PDSS1, PDXDC1,
PDXDC2P, PDXDC2P-NPIPB14P, PDXK, PDXP, PDXP-DT, PDZD11, PDZD7, PDZD8, PDZRN4, PEA15, PEAK1, PEBP4, PECR, PEF1, PELI1, PELI2, PELI3, PELP1, PELP1-DT, PEMT, PEPD, PER1, PER2, PER3, PES1,
PET100, PET117, PEX1, PEX10, PEX11A, PEX11B, PEX11G, PEX12, PEX13, PEX16, PEX19, PEX26, PEX3, PEX39, PEX5, PEX5L, PEX5L-AS2, PEX6, PFAS, PFDN1, PFDN2, PFDN4, PFDN5, PFDN6, PFKFB2,
PFKFB3, PFKFB3-AS1, PFKFB4, PFKM, PFKP, PFN1, PFN2, PGA3, PGAM1, PGAM5, PGAP2, PGAP6, PGBD2, PGBD4, PGBD5, PGD, PGGT1B, PGK1, PGLS, PGLS-DT, PGM1, PGM2, PGM2L1, PGM3, PGP,
PGRMC2, PGS1, PHACTR4, PHAF1, PHAX, PHB1, PHB2, PHC1, PHC2, PHETA1, PHF1, PHF10, PHF12, PHF13, PHF14, PHF19, PHF20, PHF20L1, PHF21B, PHF23, PHF5A, PHF6, PHF7, PHF8, PHIP,
PHKA1, PHKB, PHKG2, PHLDA2, PHLDA3, PHLDB1, PHLDB2, PHLPP2, PHOSPHO2, PHPT1, PHRF1, PHTF1, PHTF2, PHYH, PHYHIP, PI4K2A, PI4K2B, PI4KA, PI4KB, PIAS1, PIAS3, PIAS4, PIBF1, PICK1, PICSAR,
PIDD1, PIERCE1, PIERCE2, PIEZO1, PIF1, PIGA, PIGB, PIGBOS1, PIGC, PIGG, PIGK, PIGL, PIGN, PIGO, PIGO-AS1, PIGQ, PIGS, PIGT, PIGU, PIGW, PIGX, PIGZ, PIH1D1, PIH1D2, PIK3AP1,
PIK3C2B, PIK3CA, PIK3CA-DT, PIK3CD, PIK3IP1, PIK3R2, PIK3R3, PIK3R4, PIM1, PIM2, PIM3, PIMREG, PIN1, PIN1-DT, PIN4, PINK1, PINLYP, PINX1, PIP4K2B, PIP4K2C, PIP4P2, PIP5K1A, PIP5K1C, PIP5KL1, PIPOX,
PISD, PITHD1, PITPNA, PITPNA-AS1, PITPNB, PITPNC1, PITPNM1, PITRM1, PITX1, PITX1-AS1, PITX3, PJA1, PJVK, PKD1, PKD1L2, PKD1P6, PKIG, PKM, PKMYT1, PKN2, PKNOX1, PKNOX2-DT, PKP2, PKP3, PKP4,
PLA2G12A, PLA2G15, PLA2G4E-AS1, PLA2G6, PLAA, PLAAT3, PLAG1, PLAGL1, PLAGL2, PLBD2, PLCD1, PLCG1, PLCL1, PLCXD1, PLCXD2, PLD1, PLD3, PLD6, PLEC, PLEKHA1, PLEKHA5, PLEKHA8, PLEKHA8P1, PLEKHB2, PLEKHF2,
PLEKHG2, PLEKHG3, PLEKHG4, PLEKHG4B, PLEKHG5, PLEKHH3, PLEKHJ1, PLEKHM1, PLEKHM1P1, PLEKHM3, PLGRKT, PLIN3, PLIN5, PLK1, PLK3, PLK4, PLLP, PLOD1, PLOD3, PLPBP, PLPP3, PLPP5, PLPP6, PLPPR5, PLRG1,
PLS1, PLSCR1, PLSCR3, PLTP, PLXDC1, PLXNA4, PLXNB1, PLXNB3, PLXNC1-AS1, PMAIP1, PMEL, PMEPA1, PML, PMM1, PMPCA, PMPCB, PMS1, PMS2, PMS2CL, PMS2P3, PMS2P4, PNCK, PNISR, PNKD, PNKP,
PNMA1, PNMA2, PNMA8A, PNN-AS1, PNO1, PNP, PNPLA2, PNPLA3, PNPLA6, PNPLA7, PNPLA8, PNPO, PNPT1, PNRC2, POC1A, POC5, PODXL2, POFUT1, POFUT2, POFUT4, POGK, POGLUT1, POLA1, POLA2, POLB,
POLD1, POLD2, POLD3, POLD4, POLDIP2, POLDIP3, POLE, POLE3, POLE4, POLG2, POLH, POLI, POLL, POLM, POLN, POLQ, POLR1A, POLR1B, POLR1C, POLR1E, POLR1F, POLR1G, POLR2B, POLR2C, POLR2D,
POLR2E, POLR2F, POLR2G, POLR2H, POLR2I, POLR2J, POLR2J3-UPK3BL2, POLR2J4, POLR2K, POLR2L, POLR2M, POLR3A, POLR3B, POLR3C, POLR3D, POLR3E, POLR3F, POLR3G, POLR3H, POLR3K, POLRMT, POM121, POM121C, POMGNT1, POMGNT2,
POMP, POMT1, POMT2, POMZP3, POP1, POP4, POP5, POP7, POR, PORCN, PORCN-DT, POT1, POTEF, POU2F1, POU2F2, POU3F1, POU4F1, PPA1, PPA2, PPAN, PPAN-P2RY11, PPARD, PPARGC1A, PPARGC1B, PPAT,
PPCDC, PPCS, PPFIA2, PPFIA3, PPFIBP1, PPFIBP2, PPHLN1, PPIA, PPIB, PPID, PPIE, PPIEL, PPIF, PPIG, PPIH, PPIL2, PPIL4, PPIL6, PPIP5K2, PPM1A, PPM1B, PPM1D, PPM1E, PPM1F, PPM1G,
PPM1H, PPM1J, PPM1L, PPM1N, PPME1, PPP1CA, PPP1CC, PPP1R10, PPP1R11, PPP1R12A, PPP1R12B, PPP1R12C, PPP1R13B, PPP1R13B-DT, PPP1R13L, PPP1R14B, PPP1R14B-AS1, PPP1R14C, PPP1R15A, PPP1R16A, PPP1R18, PPP1R21, PPP1R26, PPP1R35-AS1, PPP1R37,
PPP1R3D, PPP1R3E, PPP1R3F, PPP1R42, PPP1R7, PPP2CB, PPP2R1A, PPP2R2D, PPP2R3B, PPP2R3C, PPP2R5A, PPP2R5B, PPP2R5C, PPP2R5E, PPP3CA, PPP3CA-DT, PPP3CB-AS1, PPP3CC, PPP3R1, PPP4C, PPP4R2, PPP4R3A, PPP4R3B, PPP4R3B-DT, PPP5C,
PPP6C, PPP6R1, PPP6R2, PPT1, PPT2, PPT2-EGFL8, PPTC7, PPWD1, PQBP1, PRADC1, PRAF2, PRAME, PRAME-AS, PRANCR, PRC1, PRCP, PRDM1, PRDM10, PRDM15, PRDM16, PRDM16-DT, PRDM2, PRDM4, PRDX1, PRDX2,
PRDX3, PRDX4, PRDX5, PRDX6, PREB, PRECSIT, PRELID1, PRELID3A, PREP, PREPL, PREX1, PRICKLE1, PRICKLE3, PRIM1, PRIM2, PRKAA1, PRKAA2, PRKAB1, PRKAB2, PRKACA, PRKACB, PRKAG1, PRKAG2, PRKAR1A, PRKAR1B,
PRKAR2A-AS1, PRKAR2B, PRKCA, PRKCB, PRKCE, PRKCG, PRKCI, PRKCSH, PRKCZ, PRKD2, PRKDC, PRKG1, PRKG2, PRKN, PRKRA, PRKRIP1, PRMT1, PRMT2, PRMT2IP, PRMT3, PRMT5, PRMT5-DT, PRMT7, PRODHLP, PROK2,
PRORP, PROSER1, PROSER2-AS1, PROSER3, PRP4K, PRPF19, PRPF3, PRPF31, PRPF38A, PRPF38B, PRPF4, PRPF40A, PRPF40B, PRPF6, PRPF8, PRPS1, PRPSAP1, PRPSAP2, PRR11, PRR12, PRR14L, PRR29, PRR3, PRR5, PRR5-ARHGAP8,
PRR7, PRRC1, PRRC2A, PRRC2B, PRRT1, PRRT3, PRRT3-AS1, PRRX2, PRSS21, PRSS27, PRSS3, PRTG, PRXL2A, PSAP, PSCA, PSD, PSEN2, PSENEN, PSIP1, PSKH1, PSMA2, PSMA3, PSMA3-AS1, PSMA4, PSMA5,
PSMA6, PSMB1, PSMB10, PSMB3, PSMB5, PSMB6, PSMB7, PSMB9, PSMC2, PSMC3, PSMC3IP, PSMC4, PSMC5, PSMD10, PSMD11, PSMD12, PSMD13, PSMD14, PSMD14-DT, PSMD2, PSMD3, PSMD4, PSMD5, PSMD6, PSMD7,
PSMD7-DT, PSMD8, PSMD9, PSME1, PSME2, PSME3, PSME4, PSMF1, PSMG1, PSMG2, PSMG3, PSMG3-AS1, PSMG4, PSPC1, PSPH, PSPN, PSRC1, PSTK, PTAR1, PTBP1, PTBP3, PTCD1, PTCD2, PTCD3, PTCH1,
PTCHD4, PTDSS1, PTDSS2, PTEN, PTGES2, PTGES2-DT, PTGES3, PTGES3L, PTGES3L-AARSD1, PTGR2, PTH1R, PTK2, PTK2B, PTK6, PTK7, PTMA, PTMS, PTOV1, PTOV1-AS1, PTP4A1, PTP4A2, PTPA, PTPDC1, PTPN1, PTPN11,
PTPN12, PTPN13, PTPN14, PTPN18, PTPN21, PTPN23, PTPN23-DT, PTPRD, PTPRD-DT, PTPRG, PTPRH, PTPRJ, PTPRK, PTPRN, PTPRN2, PTPRS, PTPRT, PTPRT-DT, PTPRU, PTRH1, PTRH2, PTRHD1, PTTG1IP, PUDP, PUF60,
PUM1, PUM2, PURA, PURG, PUS1, PUS10, PUS3, PUS7, PUSL1, PVT1, PWP1, PWP2, PWWP2A, PWWP3A, PXDN, PXK, PXMP2, PXMP4, PXN, PXN-AS1, PXT1, PYCR1, PYCR2, PYCR3, PYGL,
PYGO1, PYGO2, PYM1, PYROXD2, PYURF, QARS1, QKI, QPCTL, QRICH1, QRSL1, QSER1, QSOX2, QTGAL, QTRT1, QTRT2, R3HCC1, R3HCC1L, R3HDM1, R3HDM2, R3HDM2-DT, R3HDM4, RAB10, RAB11A, RAB11FIP1, RAB11FIP2,
RAB11FIP3, RAB11FIP4, RAB11FIP5, RAB12, RAB18, RAB1A, RAB1B, RAB21, RAB22A, RAB23, RAB24, RAB26, RAB27A, RAB28, RAB29, RAB2A, RAB2B, RAB30, RAB30-DT, RAB33A, RAB33B, RAB33B-AS1, RAB34, RAB35, RAB35-AS1,
RAB36, RAB39A, RAB3A, RAB3B, RAB3C, RAB3IL1, RAB3IP, RAB3IP-DT, RAB40B, RAB40C, RAB4A, RAB4A-AS1, RAB5A, RAB5B, RAB5C, RAB5IF, RAB6A, RAB6B, RAB7A, RAB8A, RAB8B, RABAC1, RABEP1, RABEP2, RABGAP1,
RABGAP1L, RABGAP1L-DT, RABGEF1, RABGGTA, RABGGTB, RABL2A, RABL2B, RABL3, RABL6, RAC1, RAC3, RACGAP1, RACK1, RAD1, RAD17, RAD18, RAD23A, RAD23B, RAD50, RAD51, RAD51-AS1, RAD51AP1, RAD51C, RAD51D, RAD52,
RAD54B, RAD54L, RAD9A, RAD9B, RADIL, RAE1, RAET1E-AS1, RAET1K, RAF1, RAI14, RALA, RALB, RALBP1, RALGAPA1, RALGAPA2, RALGAPB, RALGDS, RALGPS1, RALY, RAN, RANBP1, RANBP10, RANBP2, RANBP3, RANBP3-DT,
RANBP6, RANBP9, RANGAP1, RANGRF, RAP1B, RAP1GDS1, RAP2B, RAPGEF2, RAPGEF3, RAPGEF4-AS1, RAPGEF6, RARA, RARG, RARS1, RARS2, RASA1, RASAL2, RASAL2-AS1, RASAL3, RASD2, RASGEF1A, RASGRF1, RASGRP2, RASIP1, RASL10B,
RASL11A, RASSF1, RASSF1-AS1, RASSF7, RASSF8, RASSF8-AS1, RB1, RB1-DT, RB1CC1, RBAK, RBAK-RBAKDN, RBBP4, RBBP5, RBBP6, RBBP7, RBBP8, RBBP9, RBFA, RBFOX2, RBFOX3, RBIS, RBKS, RBL1, RBL2, RBM10,
RBM12, RBM14, RBM15, RBM15-AS1, RBM15B, RBM18, RBM19, RBM22, RBM25, RBM26, RBM26-AS1, RBM27, RBM27-POU4F3, RBM28, RBM3, RBM33, RBM33-DT, RBM34, RBM38, RBM39, RBM4, RBM42, RBM43, RBM47, RBM48,
RBM4B, RBM5, RBM6, RBM7, RBM8A, RBMX, RBMX2, RBPJ, RBPMS, RC3H1, RC3H1-DT, RC3H2, RCAN1, RCAN2, RCAN2-DT, RCBTB1, RCBTB2, RCC1, RCC1L, RCC2, RCCD1, RCE1, RCL1, RCN2, RCOR1,
RCOR2, RCOR3, RDH11, RDH13, RDM1, RDM1P5, RDX, RECQL, RECQL4, REEP4, REEP5, REEP6, REL, REL-DT, RELA, RELCH, RELL1, RELT, REPIN1, REPS1, RER1, RERE, RERG, RESP18, RETREG2,
RETREG3, REV1, REV3L, REX1BD, REXO2, REXO4, REXO5, RF02164, RFC1, RFC2, RFC3, RFC4, RFC5, RFESD, RFK, RFNG, RFPL2, RFT1, RFTN1, RFWD3, RFX1, RFX2, RFX3, RFX5, RFX7,
RFXAP, RGL2, RGMB, RGMB-AS1, RGP1, RGPD2, RGS10, RGS12, RGS14, RGS5, RGS9BP, RHAG, RHBDD2, RHBDD3, RHCE, RHEB, RHEBL1, RHOA, RHOBTB1, RHOBTB2, RHOBTB2-AS1, RHOBTB3, RHOC, RHOD, RHOF,
RHOG, RHOT1, RHOT2, RHPN1, RHPN1-AS1, RHPN2, RIBC1, RIBC2, RIC1, RIC8A, RIDA, RIF1, RIGI, RIIAD1, RILP, RILPL2, RIMS1, RIMS3, RIN1, RING1, RINT1, RIOK1, RIOK2, RIOX1, RIOX2,
RIPK1, RIPK2, RIPOR1, RIPPLY2, RIT1, RITA1, RLF, RLIG1, RLIM, RMC1, RMDN1, RMDN3, RMI2, RMND1, RMND5B, RMP24, RMP64, RMRP, RN7SKP114, RN7SKP175, RN7SL1, RN7SL2, RN7SL30P, RN7SL346P, RN7SL446P
